# prochlorperazine

Organism: Homo sapiens
Source: DSigDB
Evidence: PubChem bioassay activity

Targets (27):
- OXTR (oxytocin receptor)
- CYP1A2 (cytochrome P450 family 1 subfamily A member 2)
- DRD3 (dopamine receptor D3)
- APAF1 (apoptotic peptidase activating factor 1)
- KCNJ1 (potassium inwardly rectifying channel subfamily J member 1)
- TDP1 (tyrosyl-DNA phosphodiesterase 1): Potency 4.6109 uM; Potency 20.5962 uM
- EHMT2 (euchromatic histone lysine methyltransferase 2): Potency 7.9433 uM; Potency 14.1254 uM; Potency 15.8489 uM
- NCF1 (neutrophil cytosolic factor 1)
- BAZ2B (bromodomain adjacent to zinc finger domain 2B): Potency 19.9526 uM
- PLA2G7 (phospholipase A2 group VII)
- CYP2C19 (cytochrome P450 family 2 subfamily C member 19): Potency 1.9953 uM
- MAP4K2 (mitogen-activated protein kinase kinase kinase kinase 2)
- DRD2 (dopamine receptor D2)
- MCL1 (MCL1 apoptosis regulator, BCL2 family member): IC50 3.77328 uM
- CBX1 (chromobox 1): Potency 31.6228 uM
- MPHOSPH8 (M-phase phosphoprotein 8): Potency 15.003 uM
- DRD1 (dopamine receptor D1)
- UBE2N (ubiquitin conjugating enzyme E2 N)
- STK33 (serine/threonine kinase 33)
- MDM4 (MDM4 regulator of p53)
- TP53 (tumor protein p53): Potency 15.8489 uM
- GMNN (geminin DNA replication inhibitor): Potency 11.5821 uM
- CYP2D6 (cytochrome P450 family 2 subfamily D member 6 (gene/pseudogene)): Potency 0.3981 uM; Potency 0.7943 uM
- ATXN2 (ataxin 2): Potency 19.9526 uM; Potency 31.6228 uM
- MDM2 (MDM2 proto-oncogene)
- IDH1 (isocitrate dehydrogenase (NADP(+)) 1): Potency 14.581 uM
- PREPL (prolyl endopeptidase like)
